Organism: Mus musculus
Source: Gene Ontology annotations
Aspect: molecular function
Evidence codes: IBA biological aspect of ancestor; IDA direct assay; IEA electronic annotation

Genes annotated directly (1):
- Dglucy: enables, IDA PMID:28266638; IEA; IBA

GO term: D-glutamate cyclase activity
Catalysis of the reaction: D-glutamate = 5-oxo-D-proline + H2O.
Identifier: GO:0047820
Parent terms: is a cyclase activity; is a hydro-lyase activity
